Organism: Mus musculus
Source: TFLink, small- and large-scale evidence

Targets (473):
4921504E06Rik, A4galt, Abcb9, Abcc2, Abi1, Abl2, Ablim1, Acadm, Acot12, Acox1, Adam5, Adamts6, Adamtsl2, Adamtsl4, Adap1, Adat1, Adsl, Ahctf1, Aig1, Akr1c14, Akr7a5, Alox12b, Ampd2, Anapc1, Ank1,
Ankrd13c, Anp32a, Anxa11, Anxa8, Ap5m1, Apbb2, Aqp2, Arf4, Arhgap12, Arhgap19, Arhgef1, Ark2c, Ascc3, Atf6, Atg7, Atp2b4, Avl9, B3gat1, Banp, Bbs7, Bdnf, Birc5, Bmp7, Bnc2, Bnip1,
Brd7, Btn1a1, Btn2a2, Btnl9, Cacna1h, Capn5, Card10, Carmil1, Cast, Cc2d1b, Ccdc121, Ccdc163, Ccdc33, Ccdc50, Ccdc80, Ccdc9, Ccl7, Cd72, Cd82, Cd9, Cdkn1c, Cdkn2d, Ceacam1, Cenpl, Cep250,
Cep85, Cerk, Ces1e, Cfap126, Chac1, Cic, Cntn4, Cntrob, Cobl, Col15a1, Col17a1, Col9a1, Col9a2, Commd1, Commd8, Cops6, Coro7, Cp, Cpne3, Cpvl, Crlf1, Csf2, Ctdsp1, Ctnna3, Cttnbp2,
Cwc22, Cx3cr1, Cyb561, Cyp2j11, D930020B18Rik, Dars1, Dars2, Daw1, Dcstamp, Dctn6, Ddx3x, Dennd1a, Depdc7, Dnah6, Dnajc22, Dnhd1, Dstn, Dstyk, Dtnb, Dux, Duxf4, Dynap, Dynlt3, Ech1, Egfl7,
Ehd4, Eif3d, Elmo1, Eno4, Entpd7, Ep300, Epb41l4b, Eps8l2, Erc1, Erich2, Esco1, Etv4, Evi2a, Evi2b, Exoc5, Exosc3, Eya1, Fam107b, Fam98b, Fancc, Fblim1, Fbxo30, Fbxo46, Fchsd1, Fmc1,
Fmn1, Fnbp1l, Foxj3, Foxm1, Foxp1, Foxp3, Frg2f1, Fscn1, Fthl17f, Furin, Fut1, Fxyd5, Gabarapl2, Gcg, Gcnt2, Gem, Gga1, Ggnbp2, Gjb4, Gls, Gm10715, Gm10717, Gm10719, Gm10720, Gm10722,
Gm11060, Gm11168, Gm20390, Gm20441, Gm21738, Gm5082, Gm5444, Gnpat, Gpc1, Gpr161, Gpr35, Gramd2b, Grem1, Grid2ip, Grk4, Gsk3b, Gstt3, Gtf3c3, Gtf3c5, H1f8, Hba-x, Hectd2, Heg1, Hikeshi, Hint3,
Hk1, Hmgb1, Hmmr, Hnrnpc, Hoxa3, Hps1, Hsp90aa1, Hspa8, Huwe1, Hypk, Ica1, Ifitm2, Ifngr1, Igfbp4, Igsf9, Il12b, Il1rap, Il2, Il2ra, Il4, Inhba, Inpp5a, Inpp5b, Isy1, Itga4,
Itgb3, Itih1, Itm2b, Itprip, Izumo1, Jph4, Katnal2, Kbtbd7, Kcnab1, Kcnk2, Kctd12, Kdm1b, Kif3b, Kifbp, Klhdc8b, Klhl17, Kntc1, Krt80, Krtap1-5, Krtap2-22, Lbh, Lctl, Lemd1, Lep, Lgals1,
Lif, Lix1l, Lmbr1l, Lrig3, Lrp2bp, Lrrc36, Lrrfip2, Lrrtm2, Ltbp4, Mbnl2, Mcpt1, Mdga1, Mdm4, Meaf6, Med28, Medag, Mef2d, Mical2, Mob4, Mrgprf, Mrps12, Mtch2, Mtf2, Mthfs, Mustn1,
Myo1c, Myocd, Nae1, Nat3, Ndst4, Ndufb6, Necab3, Nek8, Nfkb1, Nkx2-9, Nme1, Npl, Nprl3, Nptn, Nr1i2, Nr4a2, Nrg1, Nsd2, Nsun4, Nsun6, Nudcd2, Nupr1, Odad4, Odf2, Opn1sw,
Or4a74, Or5an6, Or8b12, Or8b53, Orai2, Oscar, Osr2, Pag1, Pank4, Pate12, Paxbp1, Pcgf3, Pde4d, Pde7a, Pes1, Pgk1, Phf21a, Phrf1, Phxr4, Pigu, Pitpnc1, Pla2g7, Plec, Plekha4, Plod3,
Pnrc1, Polg2, Polr2a, Pomt1, Ppa1, Ppfia1, Ppie, Ppp1cc, Ppp1r12b, Ppp1r42, Pprc1, Prelp, Prrg4, Psmd11, Ptges, Ptgs2, Ptprd, Rab3b, Rab40c, Rabgap1l, Rad18, Rad52, Raph1, Rara, Rasgrp3,
Rbks, Rbm43, Rbm5, Rbm6, Rcc1, Rdh5, Recql5, Retreg1, Retsat, Rheb, Rwdd2a, S100a4, S100a5, Safb, Samd4, Sap30, Sars2, Sbds, Scamp5, Schip1, Sec14l1, Sec16b, Sel1l, Serpina10, Serpinb10,
Serpinb11, Serpinb8, Sesn2, Setd5, Sfi1, Shc1, Slc1a2, Slc25a21, Slc25a3, Slc2a9, Slc39a13, Slc39a14, Slc4a2, Slc66a1, Slc66a3, Slc7a15, Slco1a5, Slco4a1, Smg9, Smurf1, Snrpn, Snw1, Snx33, Sorbs1, Sp1,
Spag11, Spart, Spata31e2, Spata6l, Spcs3, Spsb4, Srl, Srr, Ssc5d, St7, Steap2, Stk11, Ston2, Strbp, Stxbp2, Sult2b1, Syne2, Sys1, Taf3, Tafa3, Tbc1d31, Tbcd, Tbl3, Tbr1, Tbx18,
Tcf12, Tchp, Tenm3, Tiam2, Tigit, Tlcd1, Tmco4, Tmprss11b, Tnfaip2, Tnfaip3, Tnfsf14, Tns3, Toe1, Tppp3, Tpr, Trim16, Trim29, Trpc4ap, Tspan31, Ttc23, Ttc7, Ttc9, Ttll10, Ttyh3, Ubap2l,
Ube2t, Ubl3, Ubqlnl, Ugdh, Unc13b, Usp38, Usp46, Usp53, Vmn1r83, Vps25, Yrdc, Ywhag, Zbtb20, Zbtb7b, Zc2hc1a, Zfp329, Zfp386, Zfp444, Zfp940, Zfp949, Zmynd8, Znhit1, Zup1

Transcription factor: Nfatc1 (nuclear factor of activated T cells, cytoplasmic, calcineurin dependent 1)
